# 15788672-Table1

Organism: Homo sapiens
Source: Harmonizome dataset GeneSigDB Published Gene Signatures
Set type: PubMedID
Association: gene-PubMedID associations by PubMedID of publication reporting gene signature
Measurement: association by data aggregation

Genes (82):
PTPN4, SEMA3C, LDHB, CX3CR1, BMPR1B, NEDD4L, GSTM4, BDNF, KLK2, CA1, HLA-C, PTN, STEAP2, PROX1, NAALAD2, APOE, CLDN8, GSTM2, COL2A1, MAOA, ULBP2, LAMA3, CAV1, REG4, EPS8L3,
SLC15A2, IL1R1, BGN, SLC36A1, EDNRB, CYP4Z1, INPP4B, ABCC4, IGLL1, CDH2, KLK3, WWP1, FGF12, NRXN1, RAB32, SGCD, SLC7A5, SCUBE2, ABCA5, GDF1, USP43, MBNL1, KLK4, SFRP1, CDC6,
CXADR, APOB, ADRB1, RTN4R, ANK3, MME, TRIM29, SIAH1, BIN3, NEFL, DNAJA2, LPL, ABLIM1, DPP4, RGS5, NUCB2, PPP3R2, CPNE1, AGTR1, PTK2, DNAH11, RBP5, CYP4B1, HOOK1, SATB1,
PLA2G7, SOX17, RGS1, SERPING1, MAN1A1, SLIT1, ANXA1

Study: PMID:15788672
Link: http://genesigdb.org/genesigdb/signaturedetail.jsp?signatureId=15788672-Table1
